# BCL2L13

Organism: Homo sapiens
Source: miEAA, NPInter mature

microRNAs (44):
- hsa-miR-1205
- hsa-miR-1243
- hsa-miR-125b-5p
- hsa-miR-1266-5p
- hsa-miR-1283
- hsa-miR-1287-5p
- hsa-miR-1321
- hsa-miR-139-3p
- hsa-miR-148a-3p
- hsa-miR-149-3p
- hsa-miR-190a-5p
- hsa-miR-190b-5p
- hsa-miR-19b-1-5p
- hsa-miR-19b-2-5p
- hsa-miR-216b-5p
- hsa-miR-29a-3p
- hsa-miR-29b-1-5p
- hsa-miR-3064-5p
- hsa-miR-3127-5p
- hsa-miR-3136-5p
- hsa-miR-3167
- hsa-miR-3168
- hsa-miR-3182
- hsa-miR-3185
- hsa-miR-3190-5p
- hsa-miR-330-3p
- hsa-miR-34a-3p
- hsa-miR-34c-3p
- hsa-miR-362-3p
- hsa-miR-449a
- hsa-miR-449b-3p
- hsa-miR-499a-3p
- hsa-miR-500b-5p
- hsa-miR-502-3p
- hsa-miR-510-5p
- hsa-miR-573
- hsa-miR-623
- hsa-miR-6504-5p
- hsa-miR-664a-3p
- hsa-miR-762
- hsa-miR-874-3p
- hsa-miR-876-3p
- hsa-miR-877-3p
- hsa-miR-892a
